# PMC3470785-NIHMS377161-supplement-12.pdf-26-KDM5B KDM5B

Organism: Homo sapiens
Source: Enrichr library Rummagene transcription factors
Set type: gene sets mined from supplementary tables of open-access papers
Resource: https://rummagene.com/

Genes (24):
PODXL, UQCRQ, CLSTN1, SORD, CLIC4, IRAK1, DCTD, TMX4, LAMP1, SAMM50, DDX39A, GYG1, SEC23B, ID2, FSCN1, ACTG1, SFPQ, NME1, RAE1, MCM3, VAMP2, SMC1A, SNW1, GLB1

Study: PMC3470785
